Organism: Arabidopsis thaliana
Source: Gene Ontology annotations
Aspect: molecular function
Evidence codes: IDA direct assay; IEA electronic annotation

Genes annotated directly (1):
- AT3G12900 (2-oxoglutarate (2OG) and Fe(II)-dependent oxygenase superfamily protein): enables, IDA PMID:29581584; IEA

GO term: scopoletin 8-hydroxylase activity
Catalysis of the reaction: scopoletin + 2-oxoglutarate + O2 = fraxetin + succinate + CO2.
Identifier: GO:0106145
Parent terms: is a 2-oxoglutarate-dependent dioxygenase activity
